Disease: dermatofibrosarcoma protuberans
Species: Rattus norvegicus
Database: Rat Genome Database disease ontology annotations
Description: A fibrosarcoma that is located in the dermis laryer of the skin and that begins as a hard nodule and grows slowly.
Identifier: DOID:3507
Synonyms: Bednar's tumor; Bednar tumor; Darier Ferrand Tumor; Darier Hoffmann Tumor; dermatofibrosarcoma; Dermatofibrosarcoma Protuberans, Giant Cell
Parent terms: is a fibrosarcoma
Evidence codes: ISO sequence orthology

Genes annotated directly (2):
- Col1a1 (collagen type I alpha 1 chain): ISO PMID:12641779; ISO PMID:22153773
- Pdgfb (platelet derived growth factor subunit B): ISO PMID:12641779; ISO from ClinVar PMID:25741868
